Organism: Mus musculus
Source: Gene Ontology annotations
Aspect: molecular function
Evidence codes: IDA direct assay; IEA electronic annotation; ISO sequence orthology; ISS sequence or structural similarity

Genes annotated directly (4):
- Pax6 (paired box 6): enables, IDA PMID:17251190
- Tgif1 (TGFB-induced factor homeobox 1): enables, ISO; IEA
- Trim33 (tripartite motif-containing 33): enables, ISS; ISO
- Usp9x (ubiquitin specific peptidase 9, X chromosome): enables, ISS; ISO

Genes annotated directly: enables, IEA; ISO (7):
Smad6, Smad3, Gata4, Cited1, Foxh1, Smad2, Smad1

GO term: co-SMAD binding
Binding to a common mediator SMAD signaling protein.
Identifier: GO:0070410
Synonyms: common mediator SMAD binding; common partner SMAD binding; common-mediator SMAD binding; common-partner SMAD binding
Parent terms: is a SMAD binding
